microRNA set: T-Cell Activation
Species: Homo sapiens
Database: miEAA, TAM Function precursor

microRNAs (8):
- hsa-mir-21
- hsa-mir-451b
- hsa-mir-146a
- hsa-mir-155
- hsa-mir-223
- hsa-mir-31
- hsa-mir-18a
- hsa-mir-451a
